Organism: Caenorhabditis elegans
Source: WormEnrichr library Phenotypes WormBase 2018
Set type: genes associated with a phenotype

Genes (59):
- tln-1 (FERM domain-containing protein;I/LWEQ domain-containing protein;Talin central domain-containing protein)
- ect-2 (Protein ECT2)
- pes-8 (Patterned Expression Site)
- rab-11.1 (Ras-related protein rab-11.1)
- cct-7 (T-complex protein 1 subunit eta)
- pigb-1 (Mannosyltransferase)
- tkr-3 (G-protein coupled receptors family 1 profile domain-containing protein)
- hst-1 (Heparan sulfate N-sulfotransferase 1)
- cyk-4 (Rac GTPase-activating protein 1)
- eif-1 (SUI1 domain-containing protein)
- egl-45 (Eukaryotic translation initiation factor 3 subunit A)
- rpsa-1 (Small ribosomal subunit protein uS2)
- F40H6.6 (pseudo)
- ostd-1 (Dolichyl-diphosphooligosaccharide--protein glycosyltransferase subunit 2)
- osgn-1 (FAD/NAD(P)-binding domain-containing protein;Oxidative stress induced growth inhibitor homolog osgn-1;Pyr_redox_2 domain-containing protein)
- syf-1 (Pre-mRNA-splicing factor SYF1)
- unc-45 (UNC-45/Cro1/She4 central domain-containing protein)
- hcp-3 (Histone H3-like centromeric protein hcp-3)
- nkb-1 (Sodium/potassium-transporting ATPase subunit beta-1)
- rho-1 (Ras-like GTP-binding protein rhoA)
- fasn-1 (Fatty acid synthase)
- itr-1 (Inositol 1,4,5-trisphosphate receptor itr-1)
- dlc-1 (Dynein light chain 1, cytoplasmic)
- act-4 (Actin;Actin-4)
- T07D10.8 (pseudo)
- sly-1 (Sec1 family domain-containing protein 1)
- tba-1 (Tubulin alpha chain)
- spin-2 (Major facilitator superfamily (MFS) profile domain-containing protein)
- copd-1 (putative coatomer subunit delta)
- perm-1 (Epimerase domain-containing protein)
- sec-23 (Protein transport protein SEC23)
- knl-2 (Kinetochore null protein 2)
- mdt-15 (Mediator of RNA polymerase II transcription subunit 15)
- Y75B12A.1 (pseudo)
- eif-3.D (Eukaryotic translation initiation factor 3 subunit D)
- evl-20 (ADP-ribosylation factor-like protein 2)
- cct-5 (T-complex protein 1 subunit epsilon)
- let-765 (Protein strawberry notch homolog)
- rpc-2 (DNA-directed RNA polymerase subunit beta)
- dut-1 (dUTP diphosphatase)
- copb-2 (putative coatomer subunit beta')
- rhgf-3 (DH domain-containing protein)
- noah-2 (PAN domain protein)
- csn-6 (COP9 signalosome complex subunit 6)
- cct-2 (T-complex protein 1 subunit beta)
- acs-1 (Medium-chain acyl-CoA ligase ACSF2, mitochondrial)
- cct-8 (CCT-theta;T-complex protein 1 subunit theta)
- ints-4 (Integrator complex subunit 4/Protein SIEL C-terminal Ig-like domain-containing protein)
- eif-3.E (Eukaryotic translation initiation factor 3 subunit E)
- C56A3.9 (pseudo)
- C56A3.10 (pseudo)
- glp-4 (Valine--tRNA ligase)
- hmgs-1 (Hydroxymethylglutaryl-CoA synthase)
- ostb-1 (Dolichyl-diphosphooligosaccharide--protein glycosyltransferase 48 kDa subunit)
- mdt-17 (Mediator of RNA polymerase II transcription subunit 17)
- nmy-2 (Myosin-11)
- let-502 (Rho-associated protein kinase let-502)
- F59H6.3 (pseudo)
- pqn-80 (HUN domain-containing protein;Hpc2-related domain-containing protein)

Gene list: nuclear fallout WBPhenotype:0001953
